# nephronophthisis 9

Organism: Xenopus tropicalis
Source: Alliance of Genome Resources disease annotations
Evidence codes: IEA electronic annotation

A nephronophthisis that has material basis in homozygous mutation in the NEK8 gene on chromosome 17q11.

Associated genes (1):
- nek8 (NIMA-related kinase 8): implicated via orthology, IEA based on NEK8 (Hsa), Nek8 (Rno)

Identifier: DOID:0111120
Synonyms: NPHP9
Parent terms: is a nephronophthisis
